Organism: Macaca mulatta
Source: Gene Ontology annotations
Aspect: biological process
Evidence codes: IEA electronic annotation

Genes annotated directly (2):
- SIX2 (SIX homeobox 2): involved in, IEA
- F6PPY8: involved in, IEA

GO term: mesenchymal stem cell proliferation
The multiplication or reproduction of mesenchymal stem cells, resulting in the expansion of a stem cell population. A mesenchymal stem cell, or MSC, is a cell that retains the ability to divide and proliferate throughout life to provide progenitor cells that can differentiate into specialized mesenchymal cells.
Identifier: GO:0097168
Synonyms: MSC proliferation
Parent terms: is a stem cell proliferation
